forelimb muscle
Mus musculus, Alliance of Genome Resources curated wild-type expression

Identifier: EMAPA:36049
Parent terms: is a limb muscle; part of forelimb musculature
Child terms with annotated genes: hand muscle (4); arm muscle (118)
Aspect: anatomical structure

Genes expressed here (29):
- Zeb1 (zinc finger E-box binding homeobox 1): (TS22, immunohistochemistry) PMID:14643678
- Col6a1 (collagen, type VI, alpha 1): (TS21, immunohistochemistry) PMID:8806434
- Skil (SKI-like proto-oncogene): (TS22, RNA in situ) PMID:8834472
- Pdgfa (platelet derived growth factor, alpha): (TS22, knock-in reporter) PMID:25166724
- Arf6 (ARF GTPase 6): (TS22, immunohistochemistry) PMID:32059926; (TS27, western) PMID:32059926; 2 more
- Myog (myogenin): (TS25, immunohistochemistry) PMID:28569755; (TS23, immunohistochemistry) PMID:28569755; 1 more
- Pax7 (paired box 7): (TS22, immunohistochemistry) PMID:26153230; (TS27, immunohistochemistry) PMID:32878913; 1 more
- Myh1 (myosin, heavy polypeptide 1, skeletal muscle, adult): (TS26, immunohistochemistry) PMID:26153230; (TS25, immunohistochemistry) PMID:28386024; 3 more
- Psd (pleckstrin and Sec7 domain containing): (TS26, western) PMID:32059926; (TS27, western) PMID:32059926; 2 more
- Col6a2 (collagen, type VI, alpha 2): (TS21, immunohistochemistry) PMID:8806434
- Met (met proto-oncogene, receptor tyrosine kinase): (TS21, RNA in situ) PMID:11061428
- Rtl1 (retrotransposon Gaglike 1): (TS27, immunohistochemistry) PMID:32878913
- Myod1 (myogenic differentiation 1): (TS21, RNA in situ) PMID:30225906; (TS21, RNA in situ) PMID:22987640; 6 more
- Mmp17 (matrix metallopeptidase 17): (TS22, knock-in reporter) PMID:28926609
- Myh2 (myosin, heavy polypeptide 2, skeletal muscle, adult): (TS25, immunohistochemistry) PMID:28386024
- Meox2 (mesenchyme homeobox 2): (TS23, RNA in situ) PMID:9118475
- Tnnt3 (troponin T3, skeletal, fast): (TS21, RNA in situ) PMID:10813634
- Rspry1 (ring finger and SPRY domain containing 1): (TS26, immunohistochemistry) PMID:26365341
- Des (desmin): (TS24, immunohistochemistry) PMID:10694423; (TS27, immunohistochemistry) PMID:32878913
- Tnnt2 (troponin T2, cardiac): (TS22, immunohistochemistry) PMID:14643678
- Col6a3 (collagen, type VI, alpha 3): (TS21, immunohistochemistry) PMID:8806434
- Cfl2 (cofilin 2, muscle): (TS21, RNA in situ) PMID:10813634
- Tnnt1 (troponin T1, skeletal, slow): (TS28, western) PMID:32059926; (TS26, western) PMID:32059926; 1 more
- Col25a1 (collagen, type XXV, alpha 1): (TS28, RT-PCR) PMID:36347940; (TS27, RT-PCR) PMID:36347940
- Ano5 (anoctamin 5): (TS22, RNA in situ) PMID:17418107
- Pip5k1c (phosphatidylinositol-4-phosphate 5-kinase, type 1 gamma): (TS22, immunohistochemistry) PMID:32059926; (TS26, immunohistochemistry) PMID:32059926; 2 more
- Myh3 (myosin, heavy polypeptide 3, skeletal muscle, embryonic): (TS22, immunohistochemistry) PMID:14643678
- Iqsec1 (IQ motif and Sec7 domain 1): (TS26, western) PMID:32059926; (TS22, immunohistochemistry) PMID:32059926; 1 more
- Acta2 (actin alpha 2, smooth muscle, aorta): (TS24, immunohistochemistry) PMID:22987639

Further genes annotated to more specific terms (115):
Flnc, Cited1, Tnnc2, Wdpcp, Mirg, Rps27l, Mybpc1, Nedd4l, Mtcl1, Myo18a, Ca3, Ralgps2, Ankrd1, Pygm, Card6, Adamtsl2, Fam110d, Ttn, Tmem14c, Myom2, Ryr1, Ahsg, Mstn, Tbc1d8, Lpl,
Ppm1l, Tspan9, Rtl3, Odr4, Uqcrh, Parm1, Hdac5, Bex2, Myl3, Ckm, Hspb2, Npnt, Csrp3, Myf5, Popdc2, Pacs2, Pitx2, Klhl13, Myh4, Prr32, Cacnb1, Klhl31, Rbm20, Mki67, Mymx,
Adamts10, Nnt, Klhl40, Dmd, Myl1, Scn3b, Tppp3, Nrk, Arhgap39, Tceal3, Art1, Bin1, B3galt2, Hoxa7, Ncam1, Mcu, Cd82, Erbb3, Musk, Gfy, Chrnb1, Ccz1, Tmtc2, Dcx, Dync1i1,
Myh7b, Obscn, 2310045N14Rik, Lpar4, Thbs4, Igdcc4, Adarb2, Fgfrl1, Myl4, Zdbf2, Capn6, Hspb3, Gjd4, Ankk1, Macf1, Itgb1bp2, Pelo, Cdh1, Mef2c, Ppp1r9a, Mustn1, Hs6st1, Prune2, Kif1b, Pnma8b,
Arpp21, Itga7, Fgfr4, Fst, Hipk3, Traf3ip3, Lmod3, Synpo2l, Phex, Smpx, Ufsp1, Exo1, Ppfia4, Hbs1l, Phlda1
